Organism: Saccharomyces cerevisiae S288C
Source: Saccharomyces Genome Database phenotype annotations (part 4 of 9)

Genes whose perturbation gives this phenotype, continued:
- PFK1: null, systematic mutation set, small defect in vacuolar fragmentation PMID:23383298
- HBS1: null, systematic mutation set, small defect in vacuolar fragmentation PMID:23383298
- RTP1: null, systematic mutation set, small defect in vacuolar fragmentation PMID:23383298
- MET13: null, systematic mutation set, moderate defect in vacuolar fragmentation PMID:23383298
- BSC1 (Bsc1p): null, systematic mutation set, small defect in vacuolar fragmentation PMID:23383298
- CAT5: null, systematic mutation set, small defect in vacuolar fragmentation PMID:23383298
- PTR2: null, systematic mutation set, small defect in vacuolar fragmentation PMID:23383298
- DFP3 (DUP240 family protein): null, systematic mutation set, small defect in vacuolar fragmentation PMID:23383298
- YBR144C: null, systematic mutation set, small defect in vacuolar fragmentation PMID:23383298
- VAC14 (Vac14p): misexpression, classical genetics, hypertonic shock, defective hypertonically induced vacuole fragmentation: deep invaginations were formed, but vacuolar PMID:22787281; null, systematic mutation set, very strong defect in vacuolar fragmentation PMID:23383298
- SFM1: null, systematic mutation set, small defect in vacuolar fragmentation PMID:23383298
- YPL136W: null, systematic mutation set, small defect in vacuolar fragmentation PMID:23383298
- YCK2 (serine/threonine protein kinase YCK2): null, systematic mutation set, small defect in vacuolar fragmentation PMID:23383298
- SLM4 (Slm4p): null, systematic mutation set, very strong defect in vacuolar fragmentation PMID:23383298
- ECM7 (Ecm7p): null, systematic mutation set, small defect in vacuolar fragmentation PMID:23383298
- MLH3: null, systematic mutation set, small defect in vacuolar fragmentation PMID:23383298
- SNO4: null, systematic mutation set, small defect in vacuolar fragmentation PMID:23383298
- YOR131C: null, systematic mutation set, small defect in vacuolar fragmentation PMID:23383298
- SUM1 (Sum1p): null, systematic mutation set, small defect in vacuolar fragmentation PMID:23383298
- MRI1: null, systematic mutation set, small defect in vacuolar fragmentation PMID:23383298
- RQC1: null, systematic mutation set, moderate defect in vacuolar fragmentation PMID:23383298
- YLR358C: null, systematic mutation set, small defect in vacuolar fragmentation PMID:23383298
- CLB2: null, systematic mutation set, very strong defect in vacuolar fragmentation PMID:23383298
- YGL140C: null, systematic mutation set, small defect in vacuolar fragmentation PMID:23383298
- NAM2: null, systematic mutation set, small defect in vacuolar fragmentation PMID:23383298
- RPS11B: null, systematic mutation set, small defect in vacuolar fragmentation PMID:23383298
- PRY3 (Pry3p): null, systematic mutation set, small defect in vacuolar fragmentation PMID:23383298
- SAP155: null, systematic mutation set, small defect in vacuolar fragmentation PMID:23383298
- NQM1: null, systematic mutation set, small defect in vacuolar fragmentation PMID:23383298
- YOR364W: null, systematic mutation set, small defect in vacuolar fragmentation PMID:23383298
- SSU1: null, systematic mutation set, small defect in vacuolar fragmentation PMID:23383298
- LAC1: null, systematic mutation set, small defect in vacuolar fragmentation PMID:23383298
- RPL24A: null, systematic mutation set, small defect in vacuolar fragmentation PMID:23383298
- NAT3 (peptide alpha-N-acetyltransferase complex B subunit NAT3): null, systematic mutation set, small defect in vacuolar fragmentation PMID:23383298
- GRE1: null, systematic mutation set, small defect in vacuolar fragmentation PMID:23383298
- GTT1: null, systematic mutation set, strong defect in vacuolar fragmentation PMID:23383298
- ART5: null, systematic mutation set, small defect in vacuolar fragmentation PMID:23383298
- RMT2 (protein-arginine N5-methyltransferase): null, systematic mutation set, small defect in vacuolar fragmentation PMID:23383298
- RTT10: null, systematic mutation set, small defect in vacuolar fragmentation PMID:23383298
- YOL013W-A: null, systematic mutation set, small defect in vacuolar fragmentation PMID:23383298
- SHE4: null, systematic mutation set, moderate defect in vacuolar fragmentation PMID:23383298
- RMD8: null, systematic mutation set, small defect in vacuolar fragmentation PMID:23383298
- PAD1: null, systematic mutation set, small defect in vacuolar fragmentation PMID:23383298
- AIM41: null, systematic mutation set, small defect in vacuolar fragmentation PMID:23383298
- TRM12: null, systematic mutation set, small defect in vacuolar fragmentation PMID:23383298
- RPL37B: null, systematic mutation set, small defect in vacuolar fragmentation PMID:23383298
- RIM8: null, systematic mutation set, small defect in vacuolar fragmentation PMID:23383298
- JEM1: null, systematic mutation set, small defect in vacuolar fragmentation PMID:23383298
- COX5B: null, systematic mutation set, small defect in vacuolar fragmentation PMID:23383298
- MCR1: null, systematic mutation set, small defect in vacuolar fragmentation PMID:23383298
- TCB3: null, systematic mutation set, small defect in vacuolar fragmentation PMID:23383298
- GPR1: null, systematic mutation set, small defect in vacuolar fragmentation PMID:23383298
- RMD5: null, systematic mutation set, small defect in vacuolar fragmentation PMID:23383298
- IMD3: null, systematic mutation set, small defect in vacuolar fragmentation PMID:23383298
- MST27: null, systematic mutation set, small defect in vacuolar fragmentation PMID:23383298
- MSS51: null, systematic mutation set, small defect in vacuolar fragmentation PMID:23383298
- MRPL4: null, systematic mutation set, small defect in vacuolar fragmentation PMID:23383298
- SAW1: null, systematic mutation set, small defect in vacuolar fragmentation PMID:23383298
- SAC7: null, systematic mutation set, small defect in vacuolar fragmentation PMID:23383298
- ROQ1: null, systematic mutation set, small defect in vacuolar fragmentation PMID:23383298
- SAM1: null, systematic mutation set, small defect in vacuolar fragmentation PMID:23383298
- SIT4: null, systematic mutation set, moderate defect in vacuolar fragmentation PMID:23383298
- PTP1: null, systematic mutation set, small defect in vacuolar fragmentation PMID:23383298
- YAL066W: null, systematic mutation set, small defect in vacuolar fragmentation PMID:23383298
- ATG4: null, systematic mutation set, small defect in vacuolar fragmentation PMID:23383298
- YDR455C: null, systematic mutation set, moderate defect in vacuolar fragmentation PMID:23383298
- AIM29: null, systematic mutation set, small defect in vacuolar fragmentation PMID:23383298
- SIR1: null, systematic mutation set, small defect in vacuolar fragmentation PMID:23383298
- ATG40: null, systematic mutation set, small defect in vacuolar fragmentation PMID:23383298
- YDR262W: null, systematic mutation set, small defect in vacuolar fragmentation PMID:23383298
- YOR331C: null, systematic mutation set, small defect in vacuolar fragmentation PMID:23383298
- YDR248C: null, systematic mutation set, small defect in vacuolar fragmentation PMID:23383298
- PEX15: null, systematic mutation set, strong defect in vacuolar fragmentation PMID:23383298
- MPH1: null, systematic mutation set, small defect in vacuolar fragmentation PMID:23383298
- RML2: null, systematic mutation set, moderate defect in vacuolar fragmentation PMID:23383298
- PNC1: null, systematic mutation set, small defect in vacuolar fragmentation PMID:23383298
- SSP2: null, systematic mutation set, small defect in vacuolar fragmentation PMID:23383298
- PMR1 (Ca(2+)/Mn(2+)-transporting P-type ATPase PMR1): null, systematic mutation set, small defect in vacuolar fragmentation PMID:23383298
- GCV2: null, systematic mutation set, small defect in vacuolar fragmentation PMID:23383298
- BXI1 (Bxi1p): null, systematic mutation set, small defect in vacuolar fragmentation PMID:23383298
- ISN1: null, systematic mutation set, small defect in vacuolar fragmentation PMID:23383298
- RGS2: null, systematic mutation set, small defect in vacuolar fragmentation PMID:23383298
- EMP24 (Emp24p): null, systematic mutation set, small defect in vacuolar fragmentation PMID:23383298
- MLH2 (mismatch repair protein MLH2): null, systematic mutation set, small defect in vacuolar fragmentation PMID:23383298
- YCR023C: null, systematic mutation set, small defect in vacuolar fragmentation PMID:23383298
- VPS75: null, systematic mutation set, small defect in vacuolar fragmentation PMID:23383298
- HAM1: null, systematic mutation set, small defect in vacuolar fragmentation PMID:23383298
- YLR444C: null, systematic mutation set, small defect in vacuolar fragmentation PMID:23383298
- RCK1: null, systematic mutation set, small defect in vacuolar fragmentation PMID:23383298
- UBA4: null, systematic mutation set, moderate defect in vacuolar fragmentation PMID:23383298
- GUF1: null, systematic mutation set, small defect in vacuolar fragmentation PMID:23383298
- CLD1: null, systematic mutation set, small defect in vacuolar fragmentation PMID:23383298
- YET2: null, systematic mutation set, small defect in vacuolar fragmentation PMID:23383298
- ECM33: null, systematic mutation set, small defect in vacuolar fragmentation PMID:23383298
- MIR1: null, systematic mutation set, moderate defect in vacuolar fragmentation PMID:23383298
- HOF1: null, systematic mutation set, small defect in vacuolar fragmentation PMID:23383298
- UBC4: null, systematic mutation set, moderate defect in vacuolar fragmentation PMID:23383298
- BSC4: null, systematic mutation set, small defect in vacuolar fragmentation PMID:23383298
- NFI1: null, systematic mutation set, small defect in vacuolar fragmentation PMID:23383298
- SCD6: null, systematic mutation set, small defect in vacuolar fragmentation PMID:23383298
- RIM13: null, systematic mutation set, small defect in vacuolar fragmentation PMID:23383298
- ELP3: null, systematic mutation set, small defect in vacuolar fragmentation PMID:23383298
- FCY2: null, systematic mutation set, small defect in vacuolar fragmentation PMID:23383298
- VAM3 (SNAP receptor VAM3): null, systematic mutation set, small defect in vacuolar fragmentation PMID:23383298
- FUI1: null, systematic mutation set, small defect in vacuolar fragmentation PMID:23383298
- RNH203: null, systematic mutation set, small defect in vacuolar fragmentation PMID:23383298
- SIR3: null, systematic mutation set, small defect in vacuolar fragmentation PMID:23383298
- KIN4: null, systematic mutation set, small defect in vacuolar fragmentation PMID:23383298
- PSK2: null, systematic mutation set, small defect in vacuolar fragmentation PMID:23383298
- YPT52: null, systematic mutation set, small defect in vacuolar fragmentation PMID:23383298
- PRM15 (phosphoribomutase PRM15): null, systematic mutation set, small defect in vacuolar fragmentation PMID:23383298
- EMP46: null, systematic mutation set, small defect in vacuolar fragmentation PMID:23383298
- YGR018C: null, systematic mutation set, small defect in vacuolar fragmentation PMID:23383298
- RRD2: null, systematic mutation set, small defect in vacuolar fragmentation PMID:23383298
- HTL1: null, systematic mutation set, very strong defect in vacuolar fragmentation PMID:23383298
- CTK1: null, systematic mutation set, small defect in vacuolar fragmentation PMID:23383298
- LTE1: null, systematic mutation set, small defect in vacuolar fragmentation PMID:23383298
- AIM4 (Aim4p): null, systematic mutation set, small defect in vacuolar fragmentation PMID:23383298
- NPR2 (nitrogen permease regulating protein NPR2): null, systematic mutation set, small defect in vacuolar fragmentation PMID:23383298
- UMP1: null, systematic mutation set, very strong defect in vacuolar fragmentation PMID:23383298
- FPR2: null, systematic mutation set, small defect in vacuolar fragmentation PMID:23383298
- PDC6: null, systematic mutation set, small defect in vacuolar fragmentation PMID:23383298
- DOA4: null, systematic mutation set, small defect in vacuolar fragmentation PMID:23383298
- HRD1: null, systematic mutation set, small defect in vacuolar fragmentation PMID:23383298
- STB5: null, systematic mutation set, small defect in vacuolar fragmentation PMID:23383298
- VPS41: null, systematic mutation set, small defect in vacuolar fragmentation PMID:23383298
- YDR250C: null, systematic mutation set, small defect in vacuolar fragmentation PMID:23383298
- SAK1: null, systematic mutation set, small defect in vacuolar fragmentation PMID:23383298
- CRF1: null, systematic mutation set, small defect in vacuolar fragmentation PMID:23383298
- ARO1: null, systematic mutation set, small defect in vacuolar fragmentation PMID:23383298
- AVT3: null, systematic mutation set, small defect in vacuolar fragmentation PMID:23383298
- KRE2: null, systematic mutation set, small defect in vacuolar fragmentation PMID:23383298
- MIP1: null, systematic mutation set, small defect in vacuolar fragmentation PMID:23383298
- TAT2: null, systematic mutation set, small defect in vacuolar fragmentation PMID:23383298
- YLL053C: null, systematic mutation set, small defect in vacuolar fragmentation PMID:23383298
- BIL2: null, systematic mutation set, small defect in vacuolar fragmentation PMID:23383298
- COX6 (cytochrome c oxidase subunit VI): null, systematic mutation set, strong defect in vacuolar fragmentation PMID:23383298
- YCR102W-A: null, systematic mutation set, strong defect in vacuolar fragmentation PMID:23383298
- IRC5: null, systematic mutation set, small defect in vacuolar fragmentation PMID:23383298
- DIA2 (DNA-binding SCF ubiquitin ligase subunit DIA2): null, systematic mutation set, strong defect in vacuolar fragmentation PMID:23383298
- YLR169W: null, systematic mutation set, very strong defect in vacuolar fragmentation PMID:23383298
- TDA6: null, systematic mutation set, small defect in vacuolar fragmentation PMID:23383298
- TRS33: null, systematic mutation set, small defect in vacuolar fragmentation PMID:23383298
- RIM15 (protein kinase RIM15): null, systematic mutation set, moderate defect in vacuolar fragmentation PMID:23383298
- YLR287C: null, systematic mutation set, small defect in vacuolar fragmentation PMID:23383298
- EFM6: null, systematic mutation set, small defect in vacuolar fragmentation PMID:23383298
- MRM1: null, systematic mutation set, small defect in vacuolar fragmentation PMID:23383298
- FIT3: null, systematic mutation set, small defect in vacuolar fragmentation PMID:23383298
- PHO5: null, systematic mutation set, small defect in vacuolar fragmentation PMID:23383298
- NUP42: null, systematic mutation set, small defect in vacuolar fragmentation PMID:23383298
- LAS21: null, systematic mutation set, small defect in vacuolar fragmentation PMID:23383298
- MF(ALPHA)1: null, systematic mutation set, small defect in vacuolar fragmentation PMID:23383298
- QCR7: null, systematic mutation set, small defect in vacuolar fragmentation PMID:23383298
- PBI1: null, systematic mutation set, small defect in vacuolar fragmentation PMID:23383298
- GCN1: null, systematic mutation set, small defect in vacuolar fragmentation PMID:23383298
- DCN1: null, systematic mutation set, small defect in vacuolar fragmentation PMID:23383298
- TMS1: null, systematic mutation set, moderate defect in vacuolar fragmentation PMID:23383298
- NRK1: null, systematic mutation set, small defect in vacuolar fragmentation PMID:23383298
- MRPL49: null, systematic mutation set, small defect in vacuolar fragmentation PMID:23383298
- EDC3 (Edc3p): null, systematic mutation set, small defect in vacuolar fragmentation PMID:23383298
- MSB1: null, systematic mutation set, small defect in vacuolar fragmentation PMID:23383298
- TPK2: null, systematic mutation set, very strong defect in vacuolar fragmentation PMID:23383298
- YGR064W: null, systematic mutation set, moderate defect in vacuolar fragmentation PMID:23383298
- YOL118C: null, systematic mutation set, small defect in vacuolar fragmentation PMID:23383298
- ELP6 (Elongator subunit ELP6): null, systematic mutation set, small defect in vacuolar fragmentation PMID:23383298
- PMU1: null, systematic mutation set, small defect in vacuolar fragmentation PMID:23383298
- TWF1: null, systematic mutation set, small defect in vacuolar fragmentation PMID:23383298
- URA7: null, systematic mutation set, moderate defect in vacuolar fragmentation PMID:23383298
- IRC11: null, systematic mutation set, small defect in vacuolar fragmentation PMID:23383298
- DDR2 (Ddr2p): null, systematic mutation set, small defect in vacuolar fragmentation PMID:23383298
- PCP1: null, systematic mutation set, small defect in vacuolar fragmentation PMID:23383298
- AIM36: null, systematic mutation set, small defect in vacuolar fragmentation PMID:23383298
- MTO1: null, systematic mutation set, small defect in vacuolar fragmentation PMID:23383298
- YGR237C: null, systematic mutation set, small defect in vacuolar fragmentation PMID:23383298
- RAI1: null, systematic mutation set, small defect in vacuolar fragmentation PMID:23383298
- POL32: null, systematic mutation set, small defect in vacuolar fragmentation PMID:23383298
- YOR309C: null, systematic mutation set, moderate defect in vacuolar fragmentation PMID:23383298
- DDP1: null, systematic mutation set, small defect in vacuolar fragmentation PMID:23383298
- MAF1: null, systematic mutation set, small defect in vacuolar fragmentation PMID:23383298
- FMP23: null, systematic mutation set, small defect in vacuolar fragmentation PMID:23383298
- DCR2: null, systematic mutation set, small defect in vacuolar fragmentation PMID:23383298
- OSW7: null, systematic mutation set, small defect in vacuolar fragmentation PMID:23383298
- YGL214W: null, systematic mutation set, small defect in vacuolar fragmentation PMID:23383298
- SEM1: null, systematic mutation set, small defect in vacuolar fragmentation PMID:23383298
- PUS2: null, systematic mutation set, small defect in vacuolar fragmentation PMID:23383298
- THI7: null, systematic mutation set, small defect in vacuolar fragmentation PMID:23383298
- PDR5: null, systematic mutation set, small defect in vacuolar fragmentation PMID:23383298
- RPL43A: null, systematic mutation set, small defect in vacuolar fragmentation PMID:23383298
- ACF2: null, systematic mutation set, small defect in vacuolar fragmentation PMID:23383298
- PFK26: null, systematic mutation set, small defect in vacuolar fragmentation PMID:23383298
- BMT5: null, systematic mutation set, small defect in vacuolar fragmentation PMID:23383298
- CIM1: null, systematic mutation set, small defect in vacuolar fragmentation PMID:23383298
- STB3: null, systematic mutation set, small defect in vacuolar fragmentation PMID:23383298
- CWC27 (putative peptidylprolyl isomerase CWC27): null, systematic mutation set, small defect in vacuolar fragmentation PMID:23383298
- MAK32: null, systematic mutation set, small defect in vacuolar fragmentation PMID:23383298
- GOR1 (glyoxylate reductase): null, systematic mutation set, small defect in vacuolar fragmentation PMID:23383298
- GPH1: null, systematic mutation set, moderate defect in vacuolar fragmentation PMID:23383298
- YMR315W (uncharacterized protein): null, systematic mutation set, small defect in vacuolar fragmentation PMID:23383298
- HAP3: null, systematic mutation set, small defect in vacuolar fragmentation PMID:23383298
- RPP1A: null, systematic mutation set, small defect in vacuolar fragmentation PMID:23383298
- MRX15: null, systematic mutation set, small defect in vacuolar fragmentation PMID:23383298
- KAR4: null, systematic mutation set, small defect in vacuolar fragmentation PMID:23383298
- YIP5: null, systematic mutation set, small defect in vacuolar fragmentation PMID:23383298
- AZF1: null, systematic mutation set, small defect in vacuolar fragmentation PMID:23383298
- SLT2: null, systematic mutation set, small defect in vacuolar fragmentation PMID:23383298
- RPS29A: null, systematic mutation set, small defect in vacuolar fragmentation PMID:23383298
- FYV12 (Fyv12p): null, systematic mutation set, small defect in vacuolar fragmentation PMID:23383298
- ULA1: null, systematic mutation set, strong defect in vacuolar fragmentation PMID:23383298
- COT1: null, systematic mutation set, small defect in vacuolar fragmentation PMID:23383298
- SNA3: null, systematic mutation set, small defect in vacuolar fragmentation PMID:23383298
- GSY1: null, systematic mutation set, small defect in vacuolar fragmentation PMID:23383298
- YER066C-A: null, systematic mutation set, small defect in vacuolar fragmentation PMID:23383298
- MSW1: null, systematic mutation set, small defect in vacuolar fragmentation PMID:23383298
- ECM5: null, systematic mutation set, small defect in vacuolar fragmentation PMID:23383298
- RAD59: null, systematic mutation set, small defect in vacuolar fragmentation PMID:23383298
- MRP7: null, systematic mutation set, very strong defect in vacuolar fragmentation PMID:23383298
- YMR326C: null, systematic mutation set, small defect in vacuolar fragmentation PMID:23383298
- SIW14 (putative tyrosine protein phosphatase SIW14): null, systematic mutation set, moderate defect in vacuolar fragmentation PMID:23383298
- JSN1: null, systematic mutation set, small defect in vacuolar fragmentation PMID:23383298
- RME1 (Rme1p): null, systematic mutation set, small defect in vacuolar fragmentation PMID:23383298
- CST9: null, systematic mutation set, small defect in vacuolar fragmentation PMID:23383298
- EXG2: null, systematic mutation set, small defect in vacuolar fragmentation PMID:23383298
- PET130: null, systematic mutation set, small defect in vacuolar fragmentation PMID:23383298
- MAM33: null, systematic mutation set, small defect in vacuolar fragmentation PMID:23383298
- BDF1: null, systematic mutation set, small defect in vacuolar fragmentation PMID:23383298
- RTC5: null, systematic mutation set, small defect in vacuolar fragmentation PMID:23383298
- ASM4: null, systematic mutation set, small defect in vacuolar fragmentation PMID:23383298
- SPA2: null, systematic mutation set, small defect in vacuolar fragmentation PMID:23383298
- AHC1: null, systematic mutation set, small defect in vacuolar fragmentation PMID:23383298
- YIP4: null, systematic mutation set, small defect in vacuolar fragmentation PMID:23383298
- COQ11: null, systematic mutation set, small defect in vacuolar fragmentation PMID:23383298
- DGR2: null, systematic mutation set, small defect in vacuolar fragmentation PMID:23383298
- PHR1: null, systematic mutation set, small defect in vacuolar fragmentation PMID:23383298
- GYP5: null, systematic mutation set, small defect in vacuolar fragmentation PMID:23383298
- YIL012W (uncharacterized protein): null, systematic mutation set, small defect in vacuolar fragmentation PMID:23383298
- YBL081W: null, systematic mutation set, small defect in vacuolar fragmentation PMID:23383298
- CNA1: null, systematic mutation set, small defect in vacuolar fragmentation PMID:23383298
- RPS7B: null, systematic mutation set, small defect in vacuolar fragmentation PMID:23383298
- THI3: null, systematic mutation set, small defect in vacuolar fragmentation PMID:23383298
- MED1: null, systematic mutation set, small defect in vacuolar fragmentation PMID:23383298
- VPS5: null, systematic mutation set, small defect in vacuolar fragmentation PMID:23383298
- RAD55: null, systematic mutation set, small defect in vacuolar fragmentation PMID:23383298
- YDL011C: null, systematic mutation set, small defect in vacuolar fragmentation PMID:23383298
- YMR196W: null, systematic mutation set, small defect in vacuolar fragmentation PMID:23383298
- PEX18 (Pex18p): null, systematic mutation set, small defect in vacuolar fragmentation PMID:23383298
- TMA22: null, systematic mutation set, small defect in vacuolar fragmentation PMID:23383298
- GTO1: null, systematic mutation set, small defect in vacuolar fragmentation PMID:23383298
- NFT1: null, systematic mutation set, small defect in vacuolar fragmentation PMID:23383298
- SSE2: null, systematic mutation set, small defect in vacuolar fragmentation PMID:23383298
- SNO2: null, systematic mutation set, moderate defect in vacuolar fragmentation PMID:23383298
- HPR1: null, systematic mutation set, small defect in vacuolar fragmentation PMID:23383298
- ACS1: null, systematic mutation set, small defect in vacuolar fragmentation PMID:23383298
- GDH2: null, systematic mutation set, small defect in vacuolar fragmentation PMID:23383298
- HOL1 (Hol1p): null, systematic mutation set, small defect in vacuolar fragmentation PMID:23383298
- YNL043C: null, systematic mutation set, small defect in vacuolar fragmentation PMID:23383298
- SHH3: null, systematic mutation set, small defect in vacuolar fragmentation PMID:23383298
- ORT1: null, systematic mutation set, small defect in vacuolar fragmentation PMID:23383298
- AAP1: null, systematic mutation set, small defect in vacuolar fragmentation PMID:23383298
- PUF2: null, systematic mutation set, small defect in vacuolar fragmentation PMID:23383298
- YML053C (uncharacterized protein): null, systematic mutation set, small defect in vacuolar fragmentation PMID:23383298
- CPT1: null, systematic mutation set, small defect in vacuolar fragmentation PMID:23383298
- RPL26B: null, systematic mutation set, small defect in vacuolar fragmentation PMID:23383298
- AIM17: null, systematic mutation set, small defect in vacuolar fragmentation PMID:23383298
- GLC8: null, systematic mutation set, small defect in vacuolar fragmentation PMID:23383298
- MOG1: null, systematic mutation set, moderate defect in vacuolar fragmentation PMID:23383298
- PUT7: null, systematic mutation set, small defect in vacuolar fragmentation PMID:23383298
- LCL3: null, systematic mutation set, small defect in vacuolar fragmentation PMID:23383298
- TMN3: null, systematic mutation set, small defect in vacuolar fragmentation PMID:23383298
- ABZ1: null, systematic mutation set, small defect in vacuolar fragmentation PMID:23383298
- HUL4: null, systematic mutation set, small defect in vacuolar fragmentation PMID:23383298
- VPS70: null, systematic mutation set, moderate defect in vacuolar fragmentation PMID:23383298
- YJR037W: null, systematic mutation set, small defect in vacuolar fragmentation PMID:23383298
- DAS1: null, systematic mutation set, small defect in vacuolar fragmentation PMID:23383298
- ALG9: null, systematic mutation set, small defect in vacuolar fragmentation PMID:23383298
- RPB9: null, systematic mutation set, small defect in vacuolar fragmentation PMID:23383298
- AAH1: null, systematic mutation set, small defect in vacuolar fragmentation PMID:23383298
- YML012C-A: null, systematic mutation set, small defect in vacuolar fragmentation PMID:23383298
- OSH3: null, systematic mutation set, small defect in vacuolar fragmentation PMID:23383298
- SMI1: null, systematic mutation set, small defect in vacuolar fragmentation PMID:23383298
- PEX28: null, systematic mutation set, very strong defect in vacuolar fragmentation PMID:23383298
- BAP3: null, systematic mutation set, small defect in vacuolar fragmentation PMID:23383298
- MGR2: null, systematic mutation set, small defect in vacuolar fragmentation PMID:23383298
- ATG45: null, systematic mutation set, small defect in vacuolar fragmentation PMID:23383298
- YNR014W: null, systematic mutation set, small defect in vacuolar fragmentation PMID:23383298
- TDA3: null, systematic mutation set, small defect in vacuolar fragmentation PMID:23383298
- KSP1: null, systematic mutation set, small defect in vacuolar fragmentation PMID:23383298
- AGA2: null, systematic mutation set, small defect in vacuolar fragmentation PMID:23383298

Phenotype: vacuolar morphology: abnormal (sodium chloride)
Parent terms: is a vacuolar morphology: abnormal
